# abnormal ventriculo-arterial connection

Organism: Homo sapiens
Source: Harmonizome dataset HPO Gene-Disease Associations
Set type: phenotype
Association: gene-phenotype associations by mapping disease genes to disease phenotypes
Measurement: association by data aggregation

Genes (19):
GPC3, NKX2-5, GATA6, PHGDH, RAB23, WT1, CFC1, FKTN, MED13L, NODAL, VANGL1, MEGF8, GDF1, CFAP53, HOXD13, GATA4, NKX2-6, PIGL, TBX1

Link: http://compbio.charite.de/hpoweb/showterm?id=HP:0011563
